scoliosis
Homo sapiens, Harmonizome dataset GeneRIF Biological Term Annotations

An appreciable lateral deviation in the normally straight vertical line of the spine. (Dorland, 27th ed) (Experimental Factor Ontology, EFO_0004273)

Set type: biological term
Association: gene-biological term associations from literature-supported statements describing functions of genes
Measurement: association by literature curation

Genes (59):
TNFRSF11B, HTR1B, GPER1, ESR2, COL2A1, LCT, VDR, NTF3, TNFSF11, GPR50, LHX3, ACAN, ROBO3, FGF2, LOXL3, IGF1R, ACP5, LOX, TGFB1, HTR1A, DLL3, MTNR1A, MMP3, IL6, ATP2A2,
TPH1, SHOX, IGF1, SIM2, LOXL4, AANAT, CHD7, LBX1, LOXL1, EGR2, ATP2B4, MTNR1B, SH3GL1, PRX, RUNX2, CHL1, LEP, ATP2A3, ADGRG6, RIN2, RORA, WNT3A, CALM1, IL17RC, SERPINA1,
ESR1, TBX6, LOXL2, TIMP2, FGFR3, MATN1, LEPR, LAPTM4B, GHR
